Organism: Gallus gallus
Source: Gene Ontology annotations
Aspect: biological process
Evidence codes: IEA electronic annotation

Genes annotated directly (1):
- NOS3 (nitric oxide synthase 3): involved in, IEA

Further genes annotated to more specific terms (31):
STX1A, A0A8V0Z7J9, TNFRSF1B, IGF1, HCRT, FMR1, LRRK2, CST7, GRM1, CUX2, CARTPT, GPR171, CHRNB4, RNF10, ATPSCKMT, UNC80, RBP, RELN, APP, NPY2R, GLRA1, A0A8V0YXB0, TNFRSF21, FGF12, A0A8V0YDX3,
MGLL, LOC101748577, CBLN1, ADORA1, ACPP, NALCN

GO term: regulation of nervous system process
Any process that modulates the frequency, rate or extent of a neurophysiological process, an organ system process carried out by any of the organs or tissues of the nervous system.
Identifier: GO:0031644
Synonyms: regulation of neurological process; regulation of neurological system process; regulation of neurophysiological process
Parent terms: is a regulation of system process
Regulates: regulates nervous system process
Child terms with annotated genes: negative regulation of nervous system process (4); positive regulation of nervous system process (9); regulation of sensory perception (8); regulation of transmission of nerve impulse (10); modulation of excitatory postsynaptic potential (7)
